Organism: Homo sapiens
Source: DisGeNET, all sources
Class: Mental or Behavioral Dysfunction

Score 0.1 to 0.3 (17):
HMBS, MT-CO1, MT-CO2, MT-CO3, MT-ND1, MT-ND4, MT-ND5, MT-ND6, MT-TF, MT-TH, MT-TL1, MT-TQ, MT-TS1, MT-TS2, MT-TW, ATP13A2, NAGS

Score below 0.1, mostly text-mined (14):
OPN1SW PRL BDNF CRP DRD4 HSPA4 HSPA8 SERPINE1 UROD VEGFA TRRAP DAAM2 ZBP1 C20orf181

Disease: Psychotic episodes
UMLS: C0338614
